Pathway: Panitumumab Action Pathway
Species: Homo sapiens
Database: SMPDB, Enrichment Map gene sets
Identifier: SMP0000475

Genes (1):
- EGFR (epidermal growth factor receptor)
